Relations of Homo sapiens NOL8 in curated interaction databases, through Pathway Commons

NOL8 interacts with ABT1 (BioGRID) [PMID 33961781]; ADARB1 (BioGRID) [PMID 32433965]; APEX1 (BioGRID) [PMID 34079125]; APOBEC3C (BioGRID) [PMID 33961781]; ARL4D (BioGRID) [PMID 35844135]; AURKAIP1 (IntAct/BioGRID) [PMID 29568061]; BCAR1 (BioGRID) [PMID 33001583]; CBX3 (BioGRID) [PMID 34079125]; CCDC137 (BioGRID) [PMID 33961781]; CCDC140 (BioGRID) [PMID 33961781]; CDC5L (BioGRID) [PMID 29395067]; CENPA (IntAct/BioGRID) [PMID 26496610, 34079125]; DDX23 (BioGRID) [PMID 34079125]; DDX47 (IntAct/BioGRID) [PMID 28514442]; DDX51 (IntAct/BioGRID) [PMID 28514442, 33961781]; DGKZ (BioGRID) [PMID 33961781]; DHX40 (BioGRID) [PMID 34079125]; DNAJB6 (BioGRID) [PMID 33957083]; DNAJC17 (BioGRID) [PMID 33957083]; DNAJC8 (BioGRID) [PMID 33957083]; DOT1L (BioGRID) [PMID 35850772]; EIF6 (BioGRID) [PMID 34079125]; ESR1 (IntAct/BioGRID) [PMID 31527615]; ESR2 (BioGRID) [PMID 29509190]; FBL (IntAct/BioGRID) [PMID 26186194, 28514442, 29568061, 33961781, 34079125].
NOL8 interacts with FGF3 (IntAct/BioGRID) [PMID 28514442, 33961781]; FGF8 (IntAct/BioGRID) [PMID 28514442, 33961781]; FGFBP1 (BioGRID) [PMID 33961781]; FOXA1 (BioGRID) [PMID 27926873]; GOPC (IntAct/BioGRID) [PMID 28514442, 33961781]; H2AB2 (BioGRID) [PMID 33961781]; H2AB3 (BioGRID) [PMID 33961781]; H4C1 (BioGRID) [PMID 30804502]; H4C11 (BioGRID) [PMID 30804502]; H4C12 (BioGRID) [PMID 30804502]; H4C13 (BioGRID) [PMID 30804502]; H4C14 (BioGRID) [PMID 30804502]; H4C15 (BioGRID) [PMID 30804502]; H4C16 (BioGRID) [PMID 30804502]; H4C2 (BioGRID) [PMID 30804502]; H4C3 (BioGRID) [PMID 30804502]; H4C4 (BioGRID) [PMID 30804502]; H4C5 (BioGRID) [PMID 30804502]; H4C6 (BioGRID) [PMID 30804502]; H4C8 (BioGRID) [PMID 30804502]; H4C9 (BioGRID) [PMID 30804502]; ILF3 (BioGRID) [PMID 29395067, 33961781]; IMMT (IntAct/BioGRID) [PMID 30021884]; KANK4 (BioGRID) [PMID 33961781]; KIF14 (BioGRID) [PMID 31586073].
NOL8 interacts with KIF21A (IntAct/BioGRID) [PMID 26496610]; KIF23 (BioGRID) [PMID 31586073]; KPNA1 (BioGRID) [PMID 33961781]; MAGEB2 (BioGRID) [PMID 33961781]; MECP2 (IntAct/BioGRID) [PMID 28514442, 33961781]; MED19 (IntAct) [PMID 15175163]; MEN1 (BioGRID) [PMID 35850772]; MNDA (IntAct/BioGRID) [PMID 25665578]; MOV10 (BioGRID) [PMID 22658674]; MPZL2 (HPRD) [PMID 14660641]; MYC (BioGRID) [PMID 36424410]; MYO6 (IntAct/BioGRID) [PMID 29467281]; NAA40 (BioGRID) [PMID 33916271]; NIFK (BioGRID) [PMID 34079125]; NIP7 (BIND/BioGRID/HPRD) [PMID 14660641]; NOP2 (BioGRID) [PMID 33961781]; NOP56 (BioGRID) [PMID 34079125]; NUP50 (BioGRID) [PMID 34079125]; NXF1 (BioGRID) [PMID 22658674, 29395067]; PARD6A (IntAct/BioGRID) [PMID 26496610]; PARP1 (BioGRID) [PMID 34079125]; PHF8 (IntAct/BioGRID) [PMID 26496610]; PLEKHA4 (BioGRID) [PMID 31091453]; POLR1E (BioGRID) [PMID 34079125]; POLR1G (BioGRID) [PMID 34079125].
NOL8 interacts with PRKRA (BioGRID) [PMID 33961781]; PRNP (BioGRID) [PMID 36543142]; PTBP3 (IntAct) [PMID 22575643]; RBFOX2 (BioGRID) [PMID 34133714]; RBM4 (BioGRID) [PMID 33961781]; RNGTT (BioGRID) [PMID 29395067]; RPL10A (IntAct/BioGRID) [PMID 26186194, 28514442, 33961781]; RPL13 (BioGRID) [PMID 33961781]; RPL13A (BioGRID) [PMID 33961781]; RPL15 (BioGRID) [PMID 33961781]; RPL18 (IntAct/BioGRID) [PMID 28514442, 33961781]; RPL23AP32 (BioGRID) [PMID 33961781]; RPL28 (BioGRID) [PMID 33961781]; RPL3 (BioGRID) [PMID 33961781]; RPL31 (BioGRID) [PMID 34079125]; RPL36 (BioGRID) [PMID 33961781]; RPL4 (BioGRID) [PMID 33961781]; RPLP0 (BioGRID) [PMID 33961781]; RPS24 (BioGRID) [PMID 34079125]; RPS6 (IntAct/BioGRID) [PMID 29568061, 34079125]; RRAGA (BIND/BioGRID) [PMID 14660641]; RRAGC (BIND/BioGRID/HPRD) [PMID 14660641]; RRAGD (BioGRID/HPRD) [PMID 14660641]; SDHAF2 (IntAct/BioGRID) [PMID 26496610]; SHMT2 (BioGRID) [PMID 22658674].
NOL8 interacts with SLX4 (BioGRID) [PMID 37071664]; SMC5 (IntAct) [PMID 36373674]; SNRNP40 (BioGRID) [PMID 34133714, 37689310]; SQSTM1 (BioGRID) [PMID 30581152]; SRPK2 (BioGRID) [PMID 33961781]; SRSF6 (BioGRID) [PMID 33961781]; STAU1 (BioGRID) [PMID 36232890]; TCERG1 (IntAct/BioGRID) [PMID 30021884]; TMEM79 (BioGRID) [PMID 32924931]; URB1 (IntAct/BioGRID) [PMID 28514442, 33961781]; URB2 (IntAct/BioGRID) [PMID 28514442, 33961781]; UTP4 (BioGRID) [PMID 34079125]; WDR89 (IntAct/BioGRID) [PMID 28514442, 33961781]; XRCC6 (BioGRID) [PMID 30585729]; ZBTB47 (BioGRID) [PMID 33961781]; ZNF330 (BioGRID) [PMID 34079125]; ZNF512 (IntAct/BioGRID) [PMID 28514442, 33961781]; ZRANB1 (BioGRID) [PMID 35944360]; ZSCAN31 (BioGRID) [PMID 33961781].